# ABalaaappl

Organism: Caenorhabditis elegans
Source: WormBase anatomy annotations

embryonic cell

Genes expressed here (5):
- elt-6 (Transcription factor elt-6): WBPaper00004833
- attf-4 (AT hook-containing protein attf-4): WBPaper00040986
- pros-1 (Homeobox protein prospero homolog 1): WBPaper00040986
- hcp-3 (Histone H3-like centromeric protein hcp-3): uncertain, WBPaper00005281
- egl-18 (Putative transcription factor egl-18): WBPaper00004833

Identifier: WBbt:0006467
Parent terms: is a embryonic cell
